vagus nerve morphogenesis
Homo sapiens, Harmonizome dataset GO Biological Process Annotations 2025

The process in which the anatomical structure of the vagus nerve is generated and organized. This nerve is primarily sensory but also has visceromotor components. It originates in the brain stem and controls many autonomic functions of the heart, lungs, stomach, pharynx, larynx, trachea, esophagus and other gastrointestinal tract components. It controls some motor functions such as speech. The sensory branches mediate sensation from the pharynx, larynx, thorax and abdomen; it also innervates taste buds in the epiglottis. (Gene Ontology, GO_0021644)

Link: http://amigo.geneontology.org/amigo/term/GO:0021644
Set type: biological process
Association: gene-biological process associations from curated gene annotations
Measurement: association by literature curation

Genes (1):
- TBX1 (T-box transcription factor 1)
